OLIG2 (oligodendrocyte transcription factor 2)
Homo sapiens, TransmiR v3, ChIP-seq

Level 1: binding at a predicted promoter (93):
- hsa-mir-10396a
- hsa-mir-10396b
- hsa-mir-10398
- hsa-mir-10401
- hsa-mir-1183
- hsa-mir-1184-1
- hsa-mir-12119
- hsa-mir-12128
- hsa-mir-12135
- hsa-mir-12136
- hsa-mir-1225
- hsa-mir-1303
- hsa-mir-15a
- hsa-mir-16-1
- hsa-mir-219b
- hsa-mir-23b
- hsa-mir-24-1
- hsa-mir-26a-1
- hsa-mir-27b
- hsa-mir-3124
- hsa-mir-3134
- hsa-mir-3135a
- hsa-mir-3150a
- hsa-mir-3155a
- hsa-mir-3180-1
- hsa-mir-3180-2
- hsa-mir-3180-3
- hsa-mir-3180-5
- hsa-mir-3188
- hsa-mir-342
- hsa-mir-3605
- hsa-mir-3613
- hsa-mir-3648-1
- hsa-mir-3648-2
- hsa-mir-3661
- hsa-mir-3678
- hsa-mir-3680-2
- hsa-mir-3913-1
- hsa-mir-3913-2
- hsa-mir-4322
- hsa-mir-4442
- hsa-mir-4464
- hsa-mir-4486
- hsa-mir-4522
- hsa-mir-4638
- hsa-mir-4642
- hsa-mir-4656
- hsa-mir-4665
- hsa-mir-4667
- hsa-mir-4712
- hsa-mir-4731
- hsa-mir-4733
- hsa-mir-4746
- hsa-mir-5004
- hsa-mir-5089
- hsa-mir-5093
- hsa-mir-5194
- hsa-mir-563
- hsa-mir-564
- hsa-mir-5693
- hsa-mir-6077
- hsa-mir-6081
- hsa-mir-6090
- hsa-mir-612
- hsa-mir-616
- hsa-mir-626
- hsa-mir-639
- hsa-mir-640
- hsa-mir-6505
- hsa-mir-6511a-2
- hsa-mir-6516
- hsa-mir-6529
- hsa-mir-659
- hsa-mir-6716
- hsa-mir-6724-1
- hsa-mir-6724-2
- hsa-mir-6724-3
- hsa-mir-6724-4
- hsa-mir-6755
- hsa-mir-6756
- hsa-mir-6770-2
- hsa-mir-6772
- hsa-mir-6796
- hsa-mir-6800
- hsa-mir-6810
- hsa-mir-6825
- hsa-mir-6887
- hsa-mir-7112
- hsa-mir-7703
- hsa-mir-7845
- hsa-mir-7973-2
- hsa-mir-7976
- hsa-mir-9-2

Level 2: binding at a promoter supported by high-throughput data (223):
hsa-let-7a-1, hsa-let-7d, hsa-let-7f-1, hsa-let-7g, hsa-mir-101-2, hsa-mir-103a-1, hsa-mir-103a-2, hsa-mir-1180, hsa-mir-1227, hsa-mir-1236, hsa-mir-1244-1, hsa-mir-1256, hsa-mir-1273c, hsa-mir-1273h, hsa-mir-1278, hsa-mir-1281, hsa-mir-1285-1, hsa-mir-1291, hsa-mir-1292, hsa-mir-1302-4, hsa-mir-1306, hsa-mir-1343, hsa-mir-1825, hsa-mir-1913, hsa-mir-219a-2,
hsa-mir-22, hsa-mir-2278, hsa-mir-2355, hsa-mir-2467, hsa-mir-26a-2, hsa-mir-2909, hsa-mir-29b-2, hsa-mir-29c, hsa-mir-301a, hsa-mir-3064, hsa-mir-30a, hsa-mir-30b, hsa-mir-30c-1, hsa-mir-30c-2, hsa-mir-30d, hsa-mir-30e, hsa-mir-3115, hsa-mir-3120, hsa-mir-3122, hsa-mir-3127, hsa-mir-3133, hsa-mir-3138, hsa-mir-3140, hsa-mir-3153, hsa-mir-3163,
hsa-mir-3165, hsa-mir-3173, hsa-mir-3176, hsa-mir-3177, hsa-mir-3181, hsa-mir-3192, hsa-mir-32, hsa-mir-320a, hsa-mir-33a, hsa-mir-340, hsa-mir-3618, hsa-mir-3619, hsa-mir-3620, hsa-mir-3651, hsa-mir-3654, hsa-mir-3656, hsa-mir-3680-1, hsa-mir-3684, hsa-mir-3691, hsa-mir-3939, hsa-mir-3940, hsa-mir-3941, hsa-mir-3944, hsa-mir-4315-1, hsa-mir-4434,
hsa-mir-4440, hsa-mir-4441, hsa-mir-4444-1, hsa-mir-4449, hsa-mir-4452, hsa-mir-4453, hsa-mir-4458, hsa-mir-4459, hsa-mir-4517, hsa-mir-4523, hsa-mir-454, hsa-mir-4633, hsa-mir-4639, hsa-mir-4640, hsa-mir-4644, hsa-mir-4647, hsa-mir-4657, hsa-mir-4659a, hsa-mir-4677, hsa-mir-4681, hsa-mir-4709, hsa-mir-4721, hsa-mir-4723, hsa-mir-4738, hsa-mir-4745,
hsa-mir-4748, hsa-mir-4749, hsa-mir-4750, hsa-mir-4755, hsa-mir-4764, hsa-mir-4775, hsa-mir-4781, hsa-mir-4782, hsa-mir-4804, hsa-mir-491, hsa-mir-5000, hsa-mir-5001, hsa-mir-5003, hsa-mir-5047, hsa-mir-5088, hsa-mir-5091, hsa-mir-5096, hsa-mir-548a-3, hsa-mir-548ar, hsa-mir-548aw, hsa-mir-548d-1, hsa-mir-548n, hsa-mir-548o-2, hsa-mir-548s, hsa-mir-550a-1,
hsa-mir-558, hsa-mir-5581, hsa-mir-5585, hsa-mir-5587, hsa-mir-5687, hsa-mir-5690, hsa-mir-5695, hsa-mir-5706, hsa-mir-575, hsa-mir-580, hsa-mir-581, hsa-mir-584, hsa-mir-586, hsa-mir-590, hsa-mir-591, hsa-mir-593, hsa-mir-597, hsa-mir-6070, hsa-mir-611, hsa-mir-6124, hsa-mir-6125, hsa-mir-625, hsa-mir-628, hsa-mir-630, hsa-mir-635,
hsa-mir-636, hsa-mir-637, hsa-mir-638, hsa-mir-648, hsa-mir-6501, hsa-mir-6509, hsa-mir-6511a-1, hsa-mir-6511b-1, hsa-mir-6512, hsa-mir-6514, hsa-mir-6515, hsa-mir-658, hsa-mir-664b, hsa-mir-6729, hsa-mir-6734, hsa-mir-6741, hsa-mir-6747, hsa-mir-6751, hsa-mir-6752, hsa-mir-6754, hsa-mir-6758, hsa-mir-6759, hsa-mir-6767, hsa-mir-6770-1, hsa-mir-6770-3,
hsa-mir-6780b, hsa-mir-6789, hsa-mir-6793, hsa-mir-6797, hsa-mir-6798, hsa-mir-6801, hsa-mir-6802, hsa-mir-6803, hsa-mir-6804, hsa-mir-6806, hsa-mir-6807, hsa-mir-6816, hsa-mir-6817, hsa-mir-6818, hsa-mir-6819, hsa-mir-6823, hsa-mir-6831, hsa-mir-6832, hsa-mir-6836, hsa-mir-6837, hsa-mir-6838, hsa-mir-6840, hsa-mir-6852, hsa-mir-6853, hsa-mir-6854,
hsa-mir-6855, hsa-mir-6856, hsa-mir-6857, hsa-mir-6862-1, hsa-mir-6866, hsa-mir-6876, hsa-mir-6879, hsa-mir-6888, hsa-mir-6889, hsa-mir-7158, hsa-mir-744, hsa-mir-765, hsa-mir-7705, hsa-mir-7844, hsa-mir-8055, hsa-mir-8072, hsa-mir-8077, hsa-mir-877, hsa-mir-887, hsa-mir-922, hsa-mir-933, hsa-mir-943, hsa-mir-95
